Capreolus pygargus: curated Gene Ontology annotations
Source: UniProt-GOA
Evidence codes: ISS sequence or structural similarity

mitochondrial inner membrane (cellular component, GO:0005743)
- MT-CYB (Cytochrome b): located in, ISS
